ZNF44 (zinc finger protein 44)
Homo sapiens, DoRothEA, low-confidence levels D and E

Confidence scale: A (highest, curated) to E (lowest, predicted from motifs or co-expression)

Confidence E, positive mode of regulation (162):
DUS4L, MSTO1, AARSD1, ZNF433, INO80D, SEC22A, COMMD3, ZNF844, PPIP5K2, ZNF586, DMAP1, NEK3, ZNF841, ZDHHC6, ZNF280D, TRA2A, ZNF587, ZNF75A, ACTR5, CCNT2, POLG2, ATXN3, LIPT1, ORC4, HMGB2,
ZNF736, PMS1, XPO1, ZNF717, ZNF518A, ZNF789, CEP95, ZNF585A, U2SURP, ZNF544, IMMP1L, ZNF397, MSANTD2, SLX4IP, ZNF799, SLF2, RUFY2, ZNF91, ZNF443, ANAPC4, PPT2-EGFL8, TRMT13, TIGD1, ZNF875, ZNF814,
CDK5RAP1, ZNF788P, HPX, UTP6, UNK, ALG6, CHTOP, ZNF133, GPATCH1, ZNF763, GPHRB, ZNF7, GOPC, NSUN6, ZBED5, MITD1, RBM5, SENP7, LMLN, PRMT9, ERCC5, TMEM260, ZNF823, ANAPC7, ZNF442,
MUTYH, COA1, LRIG2, R3HCC1L, ZNF638, ZXDC, DFFB, RAPGEF6, HMGN2, ZNF596, C5orf63, FAM133B, UPF3A, KHDC4, MTF2, MRPS25, ZBTB48, ZNF627, THAP9, NFS1, CSAD, SUPT20H, PRPF3, HNRNPA1L2, ZNF512,
XPNPEP3, ZNF26, CEP44, PEX1, ZRANB3, ZMYM6, ZNF700, RBM12B, BCLAF3, AGAP4, SLC10A7, ZNF77, ABCA5, ZNF506, NIT2, ZNF383, MDM4, H2BC15, SCLT1, C5orf34, GPCPD1, MRRF, CSTF3, ZFP62, CHKA,
TMEM120B, ZNF791, ZNF527, ASB3, ZNF439, OGA, ZNF326, GLI4, ZNF195, NCBP1, ZNF320, NVL, CEP43, TYW5, KIN, MBTD1, ZNF678, COQ4, ZNF84, METTL3, C12orf76, WDR33, TRIM52, ZNF793, AP4B1,
C6orf163, ZNF138, SIKE1, DDX55, PWWP2A, ZNF18, CCDC66, PSME3IP1, SS18L1, TUBE1, HARS2, ZNF682
